Organism: Canis lupus familiaris
Source: Gene Ontology annotations
Aspect: biological process
Evidence codes: IEA electronic annotation

Genes annotated directly (1):
- WHAMM (WASP homolog associated with actin, golgi membranes and microtubules): involved in, IEA

Further genes annotated to more specific terms (5):
FCHSD2, NCKAP1, WASF1, WASF2, WASF3

GO term: positive regulation of actin nucleation
Any process that activates or increases the frequency, rate or extent of actin nucleation, the initial step in the formation of an actin filament in which actin monomers combine to form a new filament.
Identifier: GO:0051127
Synonyms: up regulation of actin nucleation; up-regulation of actin nucleation; upregulation of actin nucleation
Parent terms: is a regulation of actin nucleation; is a positive regulation of cytoskeleton organization; is a positive regulation of supramolecular fiber organization
Regulates: positively regulates actin nucleation
Child terms with annotated genes: positive regulation of Arp2/3 complex-mediated actin nucleation (5)
